CHD4_K562_hg19_1
Homo sapiens, Harmonizome dataset ENCODE Transcription Factor Binding Site Profiles

Set type: transcription factor binding site profile
Association: gene-transcription factor binding site profile associations by binding of transcription factor near transcription start site of gene in cell line
Measurement: transcription factor DNA-binding by ChIP-seq

Genes (2163):
AAMDC, AAR2, AASDH, ABCA17P, ABCA2, ABCA3, ABCA7, ABCB10, ABCB8, ABCC10, ABCC13, ABCG2, ABHD14A, ABHD14A-ACY1, ABHD14B, ABHD17B, ABHD2, ABHD3, ABHD5, ABITRAM, ABO, ABT1, ABTB2, ACAA1, ACAD10,
ACADM, ACAP3, ACAT1, ACAT2, ACBD3, ACBD6, ACD, ACKR2, ACLY, ACOT13, ACOT9, ACOX1, ACP2, ACSL4, ACSM3, ACSS2, ACTB, ACTN3, ACTR1B, ACTR2, ACVR2B, ACY1, ADA, ADAM15, ADAM17,
ADAMTS10, ADAMTS14, ADAMTS3, ADAMTS6, ADAMTSL5, ADCK2, ADCK5, ADD1, ADD3, ADGRA2, ADGRB3, ADGRE5, ADI1, ADIPOR1, ADISSP, ADK, ADM, ADNP, ADORA2B, ADRM1, ADSS2, ADTRP, AEN, AFDN, AFDN-DT,
AFG1L, AFG3L2, AFMID, AGA, AGAP3, AGBL3, AGBL5, AGO2, AGO3, AGPAT2, AGPS, AGRN, AHI1, AHI1-DT, AIF1L, AIFM3, AIG1, AIP, AIRIM, AJM1, AK8, AKAP1, AKIP1, AKIRIN1, AKIRIN2,
AKR1A1, ALAD, ALAS2, ALDH2, ALDH4A1, ALDOC, ALG11, ALG3, ALKBH5, ALKBH6, ALKBH7, ALOX5, AMACR, AMHR2, AMN1, AMOTL1, AMPD2, AMZ2P1, ANAPC15, ANAPC16, ANAPC4, ANG, ANKHD1, ANKHD1-EIF4EBP3, ANKIB1,
ANKMY2, ANKRD11, ANKRD13A, ANKRD13C, ANKRD13C-DT, ANKRD13D, ANKRD18DP, ANKRD27, ANKRD30BL, ANKRD40, ANKRD42, ANKRD45, ANKRD52, ANKS1A, ANKZF1, ANO10, ANO8, ANP32B, ANP32E, ANTKMT, ANTXR2, ANXA11, ANXA2R, ANXA5, ANXA6,
AOPEP, AP1AR, AP2A1, AP2S1, AP3M1, AP3M2, AP3S2, AP4B1, AP5S1, APC, APEX1, APH1A, APH1B, APLF, APOC1P1, APOM, APOO, APPBP2, APPL2, AQP3, ARAF, ARAP1, ARF6, ARFGAP2, ARFRP1,
ARHGAP12, ARHGAP21, ARHGDIG, ARHGEF1, ARHGEF12, ARHGEF16, ARHGEF19, ARHGEF2, ARHGEF25, ARHGEF40, ARID1A, ARID2, ARID3A, ARID3B, ARID4B, ARL1, ARL2, ARL2-SNX15, ARL2BP, ARL6IP1, ARL6IP5, ARL8B, ARMC10, ARMC5, ARMC7,
ARMH1, ARNT, ARPC4, ARPC4-TTLL3, ARPC5L, ARRDC1, ARRDC1-AS1, ARRDC2, ARVCF, ASAH2, ASAP2, ASB11, ASB16-AS1, ASB6, ASB7, ASCC1, ASF1A, ASH2L, ASIC1, ASPNAT, ASPSCR1, ASS1, ASXL1, ASXL2, ATAD2B,
ATAD3A, ATF1, ATF7, ATG16L1, ATG16L2, ATG4D, ATG9A, ATG9B, ATL1, ATL3, ATM, ATOX1, ATP1B2, ATP2A1, ATP2A2, ATP5F1E, ATP5MG, ATP5PO, ATP6V0A2, ATP6V0B, ATP6V0C, ATP6V0D1, ATP6V0E1, ATP6V0E2, ATP6V1C1,
ATP6V1E1, ATP6V1F, ATP7B, ATP8B3, ATPSCKMT, ATXN7L2, AUNIP, AURKAIP1, AVPI1, AXDND1, AXL, AZI2, AZIN1, B3GALNT2, B3GALT4, B3GNT4, B4GALT1, B4GALT3, B4GALT5, B9D2, BACH1, BAG1, BAG2, BAGE, BAGE2,
BAGE3, BAGE4, BAGE5, BAIAP2, BATF2, BAZ2A, BBLN, BBS12, BBS9, BCAP29, BCAR3, BCAS4, BCAT1, BCAT2, BCCIP, BCL3, BCL7C, BCL9L, BCLAF1, BEND3, BFAR, BHLHE40, BICD1, BICD2, BID,
BIN2, BIRC6, BIRC7, BLCAP, BLOC1S6, BLTP2, BLVRA, BLVRB, BMF, BMI1, BMPR1A, BMPR2, BNIP2, BNIP3, BORCS6, BORCS7, BORCS7-ASMT, BPGM, BPHL, BRAP, BRD3, BRF1, BRK1, BRPF3, BRWD1,
BRWD1-AS1, BSDC1, BTF3L4, BTG1, BTG2, BUB1B, BUD13, BYSL, BZW2, C10orf71, C11orf71, C11orf91, C15orf61, C16orf86, C19orf25, C19orf47, C19orf73, C1GALT1, C1orf159, C1orf220, C1orf226, C1orf50, C20orf203, C20orf96, C21orf58,
C22orf39, C2CD3, C2orf68, C3orf18, C4orf33, C4orf46, C5orf22, C5orf24, C6orf62, C6orf89, C8G, C9orf40, C9orf43, C9orf78, C9orf85, CA11, CAB39L, CABLES2, CACNA1G, CACNA2D4, CACNB3, CACTIN, CACTIN-AS1, CAD, CAHM,
CALM2, CALM3, CALR, CAMK1, CAMK2N1, CAMK2N2, CAMKK2, CAMSAP2, CAMTA1, CAND2, CANT1, CAPN11, CAPN15, CAPN5, CAPN7, CAPNS1, CAPRIN1, CAPZA1, CAPZA2, CARD19, CARD9, CARHSP1, CASKIN1, CASKIN2, CASP2,
CASP9, CAV1, CAV2, CBARP, CBFA2T3, CBFB, CBL, CBR3, CBR4, CBS, CBX3P2, CBY3, CC2D1B, CCAR1, CCDC102A, CCDC106, CCDC137, CCDC138, CCDC159, CCDC163, CCDC18, CCDC180, CCDC28B, CCDC43, CCDC47,
CCDC57, CCDC78, CCDC8, CCDC85B, CCDC87, CCDC88A, CCDC92, CCDC93, CCDC97, CCL24, CCNB2, CCND1, CCND2, CCNDBP1, CCNE1, CCNI, CCS, CCSAP, CCSER2, CCT5, CD151, CD2BP2, CD46, CD47, CD52,
CD55, CD58, CD59, CD63, CD79A, CD99L2, CDC27, CDC34, CDC42BPA, CDC42BPG, CDC42EP2, CDC42EP4, CDC42SE1, CDC45, CDC7, CDCA4, CDCA8, CDH15, CDHR2, CDIPT, CDK17, CDK2, CDK2AP1, CDK2AP2, CDK5,
CDK5RAP3, CDKN2C, CDNF, CEBPE, CEBPG, CEMP1, CENPC, CENPH, CENPK, CENPL, CENPN, CENPO, CENPP, CENPS, CENPS-CORT, CENPT, CEP120, CEP162, CEP170, CEP19, CEP192, CEP250, CEP68, CEP83, CEP85,
CEP85L, CEP95, CERS5, CERS6, CERT1, CETN4P, CFAP298, CFAP418, CFAP57, CFAP68, CFAP77, CFD, CFL1, CHAC2, CHAF1A, CHAMP1, CHCHD1, CHCHD3, CHCHD4, CHCHD7, CHD2, CHD4, CHD8, CHMP1A, CHMP1B,
CHMP5, CHMP6, CHP1, CHP2, CHRAC1, CHRNA5, CHST14, CIAO2A, CIAO3, CIB1, CIB2, CILP, CINP, CIRBP, CIRSR, CISD2, CIZ1, CLASP2, CLCN2, CLDN5, CLDN6, CLEC11A, CLIC4, CLIP2, CLN3,
CLN6, CLNS1A, CLPB, CLSPN, CLSTN1, CLTB, CLTCL1, CLUH, CMBL, CMC1, CMC2, CMIP, CMKLR1, CMPK1, CMTM3, CMTM4, CNIH4, CNN1, CNN2, CNOT4, CNOT7, CNOT8, CNPY3, CNPY4, CNTROB,
COASY, COG5, COG7, COL16A1, COL6A1, COL6A4P1, COL6A5, COL7A1, COLGALT1, COLGALT2, COMMD7, COMT, COMTD1, COPG2, COPS4, COQ4, COQ8A, CORO7, CORO7-PAM16, COTL1, COX11, COX14, COX20, COX5A, COX5B,
COX6B2, COXFA4L2, CPEB1, CPEB2, CPNE3, CPPED1, CPQ, CPSF1, CPSF2, CPSF7, CPT1A, CPT2, CPVL, CPXM1, CR1L, CRACR2B, CREB3, CREB3L1, CREB3L2, CREBRF, CREBZF, CRELD1, CREM, CRIPT, CRISPLD2,
CRK, CRKL, CRNDE, CROCCP2, CRTAP, CRTC3, CRYAB, CRYBB1, CRYBG2, CS, CSGALNACT2, CSK, CSNK1E, CSNK1G1, CSNK1G2, CSNK2A1, CSPP1, CSRNP1, CSRP1, CSTB, CTCF, CTCFL, CTDSP1, CTDSP2, CTF1,
CTNNAL1, CTNNBIP1, CTPS1, CTPS2, CTR9, CTSC, CTSD, CTSH, CTSL, CTSV, CTTN, CTTNBP2NL, CTU1, CUEDC2, CUL3, CUL7, CUL9, CUTA, CWC22, CXCL2, CXCL3, CXorf58, CXXC5, CYB561, CYB561A3,
CYB5R1, CYBA, CYBRD1, CYP26A1, CYP4V2, CYP51A1, CYRIB, CYTH3, D2HGDH, DACT3, DAG1, DAGLB, DAND5, DAP3, DARS2, DAZAP1, DAZAP2, DBF4, DBNDD1, DBNDD2, DBP, DCAF10, DCAF11, DCAF12, DCAF17,
DCAF7, DCAF8, DCLRE1B, DCP2, DCUN1D2, DCUN1D4, DDB1, DDHD2, DDI2, DDIAS, DDIT3, DDIT4, DDN, DDX17, DDX21, DDX31, DDX39B, DDX3X, DDX42, DDX5, DDX50, DDX54, DDX55, DDX59, DDX6,
DECR1, DEDD, DEDD2, DEGS1, DELE1, DENND1A, DENND4A, DEPDC1B, DES, DESI2, DFFA, DGAT1, DGAT2, DGCR11, DGCR2, DGCR5, DGCR6L, DGCR8, DGKA, DHCR7, DHH, DHRS12, DHRS13, DHRS3, DHRSX,
DHX15, DHX30, DHX35, DHX9, DIAPH1, DIAPH3, DIP2A, DIPK1B, DIPK2A, DIS3L, DIXDC1, DKFZP434J0226, DKKL1, DLAT, DLD, DLG1, DLG5, DLK2, DLL4, DLST, DLX1, DLX2, DMAC2L, DMBX1, DMPK,
DMXL2, DNA2, DNAAF1, DNAAF2, DNAH3, DNAJB2, DNAJB4, DNAJB9, DNAJC14, DNAJC16, DNAJC17, DNAJC22, DNAJC27, DNAJC27-AS1, DNAJC28, DNAJC4, DNAJC9, DNAJC9-AS1, DNALI1, DNASE2, DNLZ, DNM1, DNM2, DNMT1, DNMT3B,
DNPH1, DNTTIP1, DOCK11, DOCK4, DOCK6, DOK3, DOK4, DOLPP1, DONSON, DPF2, DPF3, DPH6, DPH7, DPP7, DPP8, DPY19L4, DR1, DRAM1, DRC7, DRC8, DRC9, DRG2, DROSHA, DSTNP2, DSTYK,
DTD1, DTL, DTNBP1, DTWD2, DUS4L, DUSP12, DUSP13B, DUSP8, DVL1, DXO, DYM, DYNLL1, DYNLL2, DYRK1A, DYRK2, DYRK3, E2F1, E2F4, E4F1, EARS2, EBI3, EBNA1BP2, EBPL, ECD, ECE1,
ECE2, ECH1, ECHDC2, ECI1, ECM1, ECM2, ECPAS, EDC4, EDEM1, EEF1A1, EEF1A2, EEF1AKMT3, EEIG1, EEIG2, EFL1, EFNA1, EFNA4, EGFL7, EGR1, EHBP1L1, EHD1, EHHADH, EHMT1, EI24, EIF2AK2,
EIF2AK3, EIF2AK4, EIF2B3, EIF2B4, EIF2B5, EIF2S3, EIF3I, EIF3J, EIF4A3, EIF4B, EIF4EBP1, EIF4EBP2, EIF4EBP3, EIF4G2, EIF4G3, EIF5A2, EIF5B, ELAVL3, ELF1, ELK4, ELL2, ELMO2, ELOVL1, ELP1, EME2,
EMILIN2, EML3, EMP3, ENC1, ENDOG, ENKD1, ENKUR, ENO1, ENO1-AS1, ENOSF1, ENSA, ENTPD4, ENTREP3, EP400, EPB41, EPCIP-AS1, EPHB4, EPM2A, EPM2AIP1, EPOR, EPRS1, EPS15, EPS8L2, ERBB3, ERCC6,
EREG, ERG28, ERI2, ERLIN1, ERLIN2, ERMAP, ERN1, ESD, ESPN, ESRRA, ESS2, ESYT1, ETFB, ETFDH, ETNK1, ETV1, ETV2, ETV4, EVA1B, EXD1, EXD3, EXOC3L1, EXOC4, EXOC8, EXOG,
EXOSC4, EXOSC7, EXPH5, EYA3, EZH2, F11R, F2R, F2RL3, F8, FAAP20, FABP6, FADS1, FAM110A, FAM117A, FAM120A, FAM120AOS, FAM131A, FAM149B1, FAM167B, FAM168A, FAM171A2, FAM219B, FAM222A, FAM222B, FAM234A,
FAM43A, FAM47E, FAM53A, FAM78A, FAM8A1, FANCC, FANCD2OS, FANCM, FARP2, FASTK, FASTKD3, FASTKD5, FBLN2, FBXL13, FBXL15, FBXL19-AS1, FBXL5, FBXL6, FBXL8, FBXO24, FBXO31, FBXO36, FBXO42, FBXO45, FBXO46,
FBXO48, FBXO6, FBXO9, FBXW4P1, FBXW5, FBXW7, FCHO1, FCHO2, FCRLB, FCSK, FDFT1, FECH, FER, FERMT3, FGD2, FGF11, FGF13, FGF5, FGFR4, FGFRL1, FHIP1B, FHL3, FHOD1, FIBCD1, FIBP,
FKBP15, FKBP3, FKBP7, FKBP8, FKBPL, FLJ22184, FLJ44511, FLNA, FLNC, FLT3LG, FLVCR1, FLVCR1-DT, FLYWCH2, FMC1, FMNL3, FN3K, FNBP1L, FNDC3A, FNDC4, FNDC5, FNIP1, FOS, FOSB, FOSL1, FOSL2,
FOXA1, FOXA3, FOXD2, FOXN2, FOXO1, FOXP4, FPGS, FRG1, FRG1BP, FRMD8, FRS3, FRYL, FSBP, FSCN1, FSIP1, FTSJ3, FUS, FXYD3, FXYD5, FXYD7, FYCO1, FYTTD1, FZD1, FZD4, FZR1,
G3BP2, G6PC3, GABBR2, GABPB1, GABPB1-IT1, GABPB2, GABRE, GADD45B, GAL3ST4, GALNS, GALNT11, GALNT12, GALNT2, GALNT6, GAN, GAPVD1, GAS2L1, GAS5, GATA1, GATAD2A, GATAD2B, GATD3, GBA2, GBGT1, GCAT,
GCH1, GCHFR, GCKR, GCLC, GDE1, GDI2, GDPD1, GDPD3, GDPD5, GDPGP1, GEMIN7, GEMIN8P4, GET4, GFI1B, GFOD1, GGH, GGN, GGNBP1, GGPS1, GHRL, GIN1, GINM1, GIPR, GIT2, GLI1,
GLI4, GLRX5, GLUD1, GMDS, GMNN, GMPR, GMPS, GNAI3, GNAZ, GNB1, GNB1L, GNG10, GNG12, GNG5, GNPDA1, GNRH2, GOLGA2, GOLIM4, GOLM2, GON4L, GON7, GORAB, GPAT3, GPAT4, GPATCH11,
GPBP1L1, GPC5, GPC6, GPHA2, GPHN, GPR107, GPR108, GPR153, GPR161, GPR3, GPR84, GPRC5B, GPRC5C, GPRIN1, GPX4, GRB2, GRHL1, GRINA, GRK4, GRK5, GRK6, GRPEL1, GRTP1, GSC2, GSR,
GSS, GSTM2, GSTO1, GSTP1, GTF2E2, GTF2H5, GTF2I, GTF2IRD1, GTF3A, GTF3C2, GTF3C4, GTF3C5, GTPBP3, GXYLT1, GYPC, H1-4, H1-5, H2AC16, H2AC20, H2AC21, H2BC21, H2BC5, H4C2, H4C9, HADHA,
HADHB, HAGHL, HAPSTR1, HAT1, HAUS3, HAUS4, HAUS8, HBA1, HBBP1, HBEGF, HBG1, HBQ1, HCG25, HDAC11, HDAC3, HDDC2, HDDC3, HDGF, HDHD5, HDIP1, HEATR3, HEATR5A, HEATR5B, HELZ, HEMGN,
HEMK1, HEMK2, HERC4, HERPUD2, HES1, HES2, HES3, HES4, HES7, HEY2, HGSNAT, HIBADH, HIF1A, HIF1A-AS2, HILPDA, HINFP, HINT2, HINT3, HIP1, HIP1R, HIPK2, HIPK3, HIRA, HIVEP2, HJV,
HLA-E, HLCS, HLTF, HMBOX1, HMCES, HMG20B, HMGA1, HMGCS1, HMGN2, HMGN4, HMMR, HMOX2, HNRNPF, HNRNPH3, HNRNPM, HNRNPR, HNRNPU, HNRNPUL1, HOMEZ, HOOK3, HOXB4, HOXB6, HP1BP3, HPCA, HPD,
HPRT1, HPS3, HPS4, HRC, HROB, HS3ST3B1, HSDL1, HSDL2, HSF2BP, HSP90AB1, HSPA14, HSPA4, HSPA4L, HSPA5, HSPB1, HSPB2, HSPB2-C11orf52, HUWE1, HYKK, IARS1, IARS2, IBTK, ICAM1, ICAM4, ICAM5,
ID1, ID2, IDH2, IDUA, IER2, IER3, IFFO2, IFI30, IFNAR2, IFNGR2, IFRD2, IFT140, IFT57, IGDCC4, IGF1, IGF2BP1, IGLL5, IGSF3, IKBKB, IKZF4, IL10RB, IL13RA1, IL15RA, IL27RA, IL4,
IL40, ILF3, ILRUN, IMMT, IMP3, IMP4, IMPACT, IMPDH1, INAFM1, ING3, INHA, INO80, INO80C, INPP5B, INPP5E, INPPL1, INTS15, INTS6, INTS7, INTS9, IPO13, IPO9, IPPK, IRAK2, IRF1,
IRF2BP1, IRF2BP2, ISCA2, ISG20L2, ISOC1, ISOC2, ISYNA1, ITCH, ITGA2B, ITGA5, ITGAV, ITGB2, ITGB3, ITGB4, ITM2B, ITPK1, ITPKA, ITPKC, ITPR3, ITSN2, IVNS1ABP, IZUMO4, JAGN1, JAK2, JARID2,
JPT1, JUN, JUNB, JUND, KANK2, KANSL3, KAT2B, KAT6B, KATNA1, KATNAL1, KBTBD2, KCMF1, KCNAB2, KCNJ11, KCNN1, KCNN4, KCTD13, KCTD15, KCTD20, KDELR2, KDM1A, KDM2A, KDM2B, KDM3B, KDM4A,
KDM4B, KDM4C, KDM5B, KDM7A, KEAP1, KEL, KHDRBS1, KHK, KIAA0513, KIAA0586, KIAA1143, KIAA1549, KIAA1958, KIF13A, KIF15, KIF16B, KIF1B, KIF22, KIF26B, KIF3C, KIF5A, KIFBP, KIFC2, KISS1R, KLC1,
KLF1, KLF14, KLF16, KLF3, KLF9, KLHDC10, KLHDC3, KLHL17, KLHL2, KLHL20, KLHL22, KLHL23, KLHL41, KLK1, KLRG2, KMT2A, KNL1, KNOP1, KNTC1, KPNA5, KPNB1, KRAS, KRCC1, KREMEN2, KRIT1,
KRT18, KRT2, KRT3, KRTAP10-1, KRTAP10-6, KSR1, L2HGDH, L3MBTL3, LAMB1, LAMB4, LAMC3, LAPTM4A, LAPTM4B, LARP1B, LARP4, LARS2, LASP1, LBX2, LCORL, LCTL, LDB1, LDHA, LDHD, LDLR, LEPROTL1,
LETM1, LETM2, LGALS1, LGALS12, LGALS3, LGR4, LIMA1, LIMS1, LIN28B, LIN54, LINC00235, LINC00273, LINC00324, LINC00339, LINC00482, LINC01011, LINC01547, LINC01816, LINC02870, LINC02897, LINS1, LIPT1, LMAN2L, LMBR1L, LMLN,
LMNA, LMNB1, LMO4, LMTK3, LNP1, LNPEP, LNX2, LOC100128593, LOC100129518, LOC100130417, LOC100130691, LOC100130880, LOC100131496, LOC100131564, LOC100133315, LOC100134368, LOC100270746, LOC100287042, LOC100499484, LOC100505666, LOC100506023, LOC100506368, LOC100507346, LOC100507557, LOC100630918,
LOC113230, LOC145783, LOC153684, LOC283922, LOC284837, LOC284865, LOC440028, LOC440600, LOC643339, LOC643770, LOC647323, LOC648691, LOC727710, LOC730101, LOC81691, LONRF1, LPAR5, LPCAT1, LPGAT1, LPIN2, LPXN, LRBA, LRCH3, LRCH4, LRFN4,
LRIF1, LRIG2, LRP1, LRP10, LRP11, LRP4, LRP5, LRP8, LRPPRC, LRRC20, LRRC25, LRRC37A3, LRRC41, LRRC45, LRRC4B, LRRC56, LRRC8B, LRRC8D, LRRC8E, LRRFIP2, LRTOMT, LSM12, LSM4, LSS, LTBP3,
LTK, LUC7L2, LUC7L3, LUZP1, LY6E, LY6E-DT, LYL1, LYPLAL1, LYSMD1, LZIC, LZTR1, LZTS2, MACF1, MACIR, MACROD1, MADCAM1, MADD, MAEA, MAFA, MAFG, MAFG-AS1, MAGI3, MAK, MALAT1, MAML1,
MAML3, MAMSTR, MAN1A2, MAN1C1, MAN2A1, MAN2A2, MANBAL, MANSC1, MAP1LC3A, MAP1LC3B, MAP1S, MAP2K1, MAP2K3, MAP2K5, MAP3K1, MAP3K10, MAP3K11, MAP3K12, MAP3K5, MAP3K6, MAP3K8, MAP4, MAP4K2, MAP4K5, MAPK1,
MAPK14, MAPK6, MAPK8IP3, MAPK9, MAPKAPK5, MAPKAPK5-AS1, MAPKBP1, MAPRE2, MARCHF3, MARCKSL1, MARK2, MARK3, MAST2, MAST3, MAT2A, MAVS, MBD6, MBLAC1, MBOAT1, MC1R, MCCC1, MCL1, MCM3AP-AS1, MCU, MCUR1,
MDK, MDM2, MDM4, ME1, MEA1, MEAF6, MECR, MED13, MED15, MED20, MED22, MED7, MEF2D, MELTF, MELTF-AS1, MEPCE, METAP1D, METTL1, METTL21A, METTL26, METTL4, METTL8, MFSD12, MFSD2B, MGA,
MGC12916, MGST3, MIA-RAB4B, MIB1, MIB2, MICALL2, MICOS10, MICOS10-NBL1, MICU1, MICU2, MIDN, MIEF1, MIER3, MIF4GD, MIGA2, MIMS1, MIMS2, MINDY2, MINDY3, MINDY4, MIR1204, MIR1226, MIR1227, MIR126, MIR1286,
MIR1292, MIR1306, MIR130B, MIR135B, MIR146B, MIR148B, MIR1538, MIR17, MIR17HG, MIR181A2HG, MIR183, MIR185, MIR18A, MIR1908, MIR1914, MIR1915, MIR1915HG, MIR193B, MIR196A1, MIR199B, MIR19A, MIR19B1, MIR20A, MIR22, MIR26A2,
MIR301B, MIR3064, MIR3124, MIR3128, MIR3150A, MIR3150B, MIR3154, MIR3178, MIR3188, MIR3190, MIR3191, MIR3193, MIR330, MIR3610, MIR3615, MIR3618, MIR3648-1, MIR3651, MIR3678, MIR3687-1, MIR3936HG, MIR4252, MIR4257, MIR4273, MIR4322,
MIR4453, MIR4453HG, MIR4461, MIR4469, MIR4492, MIR4513, MIR4519, MIR4521, MIR4674, MIR4690, MIR4703, MIR4706, MIR4707, MIR4710, MIR4716, MIR4729, MIR4734, MIR4736, MIR4738, MIR4761, MIR4781, MIR497HG, MIR5047, MIR570, MIR622,
MIR638, MIR647, MIR648, MIR650, MIR663A, MIR663B, MIR760, MIR762, MIR9-1, MIR92A1, MIR92B, MIR942, MIR99B, MIS18BP1, MITF, MKLN1, MKNK1, MKNK2, MKRN1, MKRN2, MLH1, MLLT10, MLLT10P1, MLLT11, MLLT6,
MLST8, MLXIP, MLXIPL, MMACHC, MMADHC, MMP15, MMP17, MMRN2, MMS19, MOB1B, MOB2, MOB3A, MOB3C, MON2, MORC3, MOSPD3, MOV10, MPC1, MPDU1, MPI, MPPE1, MPRIP, MPV17, MPV17L2, MPZL1,
MPZL3, MR1, MRGBP, MROH6, MRPL12, MRPL14, MRPL16, MRPL18, MRPL23-AS1, MRPL24, MRPL34, MRPL36, MRPL40, MRPL41, MRPL48, MRPL52, MRPL55, MRPS12, MRPS18A, MRPS2, MRPS24, MRPS25, MRPS26, MRPS34, MSH2,
MSI2, MSL2, MSLNL, MSRB1, MST1P2, MT2A, MTA2, MTCH1, MTDH, MTFP1, MTFR1L, MTHFD1L, MTHFD2L, MTIF2, MTIF3, MTMR10, MTMR14, MTRNR2L1, MTRR, MTX1, MUC1, MUS81, MUTYH, MVD, MXI1,
MXRA7, MYADM, MYC, MYCL, MYD88, MYEOV, MYH7B, MYL12A, MYL12B, MYL4, MYL6, MYL6B, MYLIP, MYLK4, MYO18A, MYO1F, MYO9B, MYOM1, MYRF, N4BP1, N4BP3, NAA40, NAB2, NABP1, NABP2,
NACA, NACC1, NAE1, NAGS, NALF1, NAMPT, NAP1L4, NAPG, NASP, NAXE, NBEAL2, NBN, NBPF1, NBPF15, NCKAP5L, NCLN, NCOA3, NDC80, NDFIP1, NDRG2, NDST2, NDUFA3, NDUFAF6, NDUFB1, NDUFB11,
NDUFB9, NDUFC2, NDUFC2-KCTD14, NDUFS5, NDUFS6, NDUFV1, NDUFV3, NEAT1, NECAP2, NEDD4, NEDD4L, NEIL2, NEK1, NEK6, NEK8, NEK9, NELFA, NELFB, NENF, NEU3, NFAT5, NFATC3, NFE2L1, NFE2L2, NFIA,
NFIC, NFS1, NFYC, NHLRC4, NHSL3, NICOL1, NINJ1, NIPAL1, NIPAL3, NIPBL, NKAPP1, NKTR, NLN, NLRX1, NME1, NME1-NME2, NME3, NME4, NMNAT1, NMNAT3, NMRAL1, NMRK1, NMRK2, NMT2, NNMT,
NNT, NOB1, NOC2L, NOL3, NOL8, NOL9, NOP14, NOP56, NOTCH1, NOXA1, NPAS1, NPAT, NPC1, NPC2, NPHP4, NPPA-AS1, NPTXR, NQO1, NR0B2, NR1D1, NR1H2, NR1H3, NR2C2, NR2F6, NR4A1,
NR4A2, NRBF2, NRBP1, NRDC, NRF1, NRIP3, NRROS, NRSN2, NSD1, NSFL1C, NSL1, NSMF, NSUN4, NT5C3A, NT5DC2, NT5DC3, NT5M, NTAN1, NTMT1, NTN3, NTRK1, NUCB2, NUCKS1, NUDCD2, NUDT18,
NUDT19, NUDT3, NUDT4, NUDT4B, NUDT8, NUDT9, NUMA1, NUP133, NUP210, NUP214, NUP43, NUSAP1, NUTF2, NXPE3, NXPH3, NXPH4, OBSL1, OCA2, OCEL1, OCIAD1, ODC1, ODF1, OFD1, OGG1, OGT,
OIP5, OIP5-AS1, OLA1, OLMALINC, OPA3, OPLAH, OPN3, OPRL1, OR2T1, ORAI1, ORAI3, OSBPL2, OSBPL6, OSCAR, OSER1, OSGEP, OSGIN1, OSTF1, OTOP2, OTUD4, OXLD1, OXSR1, P2RX1, P2RX2, P2RX6,
P2RX6P, P3H1, P4HA1, P4HA2, PA2G4, PABPC4, PACS1, PACS2, PACSIN3, PAFAH2, PAICS, PAIP1, PAK4, PALD1, PALM, PALM3, PALS1, PAM16, PAN2, PANK3, PAQR4, PAQR7, PARD6A, PARD6B, PARN,
PARP1, PARP12, PARP16, PATL1, PAXBP1, PAXBP1-AS1, PAXIP1, PBLD, PBX3, PCBD1, PCBP1, PCDH1, PCF11, PCGF2, PCK2, PCM1, PHETA1, PIERCE1, PLPPR3, POFUT4, POLR1G, PPP3CA-DT, PRECSIT, PRMT2IP, PRXL2C,
RAB5IF, RESF1, RIOX1, RIPOR1, RIPOR3, RMC1, RNF32-DT, RTL10, RTL8A, RUBCN, RUSF1, SACK1A, SELENOI, SHFL, SHLD2, SLC33A2, SLC60A2, SLX9, SMIM29, SPACA9, SPEN-AS1, SPINDOC, STMP1, SVBP, TENT4A,
TLE5, TMEM267, TMEM273, TMEM94, TOP6BL, TRIR, TRMO, VCF1, VCF2, VMA22, VPS35L, VPS50, ZFTRAF1
